Type IV secretion system complex
Homo sapiens, Enrichr library Jensen COMPARTMENTS

Set type: proteins located in a subcellular compartment
Resource: http://compartments.jensenlab.org/

Genes (144):
- ABI1 (abl interactor 1)
- ABL1 (ABL proto-oncogene 1, non-receptor tyrosine kinase)
- AIM2 (absent in melanoma 2)
- ANKLE1 (ankyrin repeat and LEM domain containing 1)
- ANKRD46 (ankyrin repeat domain 46)
- ATN1 (atrophin 1)
- ATR (ATR checkpoint kinase)
- BCL2L13 (BCL2 like 13)
- BTNL2 (butyrophilin like 2)
- C1QBP (complement C1q binding protein)
- C3W5P5
- CANX (calnexin)
- CASP1 (caspase 1)
- CASP5 (caspase 5)
- CCL7 (C-C motif chemokine ligand 7)
- CD248 (CD248 molecule)
- CD4 (CD4 molecule)
- CDC42 (cell division cycle 42)
- CHUK (component of inhibitor of nuclear factor kappa B kinase complex)
- CLK1 (CDC like kinase 1)
- CLTC (clathrin heavy chain)
- CTSZ (cathepsin Z)
- CXCL8 (C-X-C motif chemokine ligand 8)
- DDX53 (DEAD-box helicase 53)
- DEFB1 (defensin beta 1)
- DVL3 (dishevelled segment polarity protein 3)
- EAF2 (ELL associated factor 2)
- EEF1A1 (eukaryotic translation elongation factor 1 alpha 1)
- EEF1G (eukaryotic translation elongation factor 1 gamma)
- EGFR (epidermal growth factor receptor)
- EMP3 (epithelial membrane protein 3 (MAM blood group))
- ENO1 (enolase 1)
- FARSA (phenylalanyl-tRNA synthetase subunit alpha)
- FATE1 (fetal and adult testis expressed 1)
- FCHO2 (FCH and mu domain containing endocytic adaptor 2)
- FGF18 (fibroblast growth factor 18)
- FGF20 (fibroblast growth factor 20)
- FGFR2 (fibroblast growth factor receptor 2)
- FOXL1 (forkhead box L1)
- FUT6 (fucosyltransferase 6)
- GBF1 (golgi brefeldin A resistant guanine nucleotide exchange factor 1)
- GKN1 (gastrokine 1)
- GLRX5 (glutaredoxin 5)
- GPR148 (G protein-coupled receptor 148)
- GPR55 (G protein-coupled receptor 55)
- HBEGF (heparin binding EGF like growth factor)
- HSPD1 (heat shock protein family D (Hsp60) member 1)
- HSPH1 (heat shock protein family H (Hsp110) member 1)
- HTRA1 (HtrA serine peptidase 1)
- ICMT (isoprenylcysteine carboxyl methyltransferase)
- IFIH1 (interferon induced with helicase C domain 1)
- IFNGR1 (interferon gamma receptor 1)
- IL18 (interleukin 18)
- IL1B (interleukin 1 beta)
- IL6 (interleukin 6)
- IMPA1 (inositol monophosphatase 1)
- ITGB6 (integrin subunit beta 6)
- LAMP1 (lysosome associated membrane protein 1)
- LHFPL5 (LHFPL tetraspan subfamily member 5)
- MANBA (mannosidase beta)
- MAP3K3 (mitogen-activated protein kinase kinase kinase 3)
- MAP3K7 (mitogen-activated protein kinase kinase kinase 7)
- MAPK8 (mitogen-activated protein kinase 8)
- MARK2 (microtubule affinity regulating kinase 2)
- MATN1 (matrilin 1)
- MCHR2 (melanin concentrating hormone receptor 2)
- MET (MET proto-oncogene, receptor tyrosine kinase)
- MICAL3 (microtubule associated monooxygenase, calponin and LIM domain containing 3)
- MOBP (myelin associated oligodendrocyte basic protein)
- MRPL19 (mitochondrial ribosomal protein L19)
- MYD88 (MYD88 innate immune signal transduction adaptor)
- NCOR2 (nuclear receptor corepressor 2)
- NLRC4 (NLR family CARD domain containing 4)
- NLRC5 (NLR family CARD domain containing 5)
- NLRP3 (NLR family pyrin domain containing 3)
- NOD1 (nucleotide binding oligomerization domain containing 1)
- NOD2 (nucleotide binding oligomerization domain containing 2)
- NRBF2 (nuclear receptor binding factor 2)
- NSG2 (neuronal vesicle trafficking associated 2)
- OBSL1 (obscurin like cytoskeletal adaptor 1)
- OCRL (OCRL inositol polyphosphate-5-phosphatase)
- ORM2 (orosomucoid 2)
- PAG1 (phosphoprotein membrane anchor with glycosphingolipid microdomains 1)
- PI4KB (phosphatidylinositol 4-kinase beta)
- PKN2 (protein kinase N2)
- PLBD2 (phospholipase B domain containing 2)
- PLEKHA3 (pleckstrin homology domain containing A3)
- PLEKHG4 (pleckstrin homology and RhoGEF domain containing G4)
- PLGLB2 (plasminogen like B2)
- PNLIP (pancreatic lipase)
- PRRC2A (proline rich coiled-coil 2A)
- PSMA7 (proteasome 20S subunit alpha 7)
- PTPN11 (protein tyrosine phosphatase non-receptor type 11)
- PTPRA (protein tyrosine phosphatase receptor type A)
- R3HDM2 (R3H domain containing 2)
- RAB14 (RAB14, member RAS oncogene family)
- RAB1A (RAB1A, member RAS oncogene family)
- RAB21 (RAB21, member RAS oncogene family)
- RAB32 (RAB32, member RAS oncogene family)
- RAB35 (RAB35, member RAS oncogene family)
- RAB8A (RAB8A, member RAS oncogene family)
- RABAC1 (Rab acceptor 1)
- RAD51 (RAD51 recombinase)
- RAN (RAN, member RAS oncogene family)
- RANBP1 (RAN binding protein 1)
- RCE1 (Ras converting CAAX endopeptidase 1)
- RELA (RELA proto-oncogene, NF-kB subunit)
- REM1 (RRAD and GEM like GTPase 1)
- RHO (rhodopsin)
- RPL36A (ribosomal protein L36a)
- S100A12 (S100 calcium binding protein A12)
- S100A8 (S100 calcium binding protein A8)
- SCT (secretin)
- SEC24A (SEC24 homolog A, COPII component)
- SERPINB2 (serpin family B member 2)
- SLC36A2 (solute carrier family 36 member 2)
- SPINK1 (serine peptidase inhibitor Kazal type 1)
- SPRY4 (sprouty RTK signaling antagonist 4)
- SRC (SRC proto-oncogene, non-receptor tyrosine kinase)
- SRGN (serglycin)
- TCHP (trichoplein keratin filament binding)
- TCOF1 (treacle ribosome biogenesis factor 1)
- TJAP1 (tight junction associated protein 1)
- TLN2 (talin 2)
- TLR2 (toll like receptor 2)
- TLR4 (toll like receptor 4)
- TLR5 (toll like receptor 5)
- TLR9 (toll like receptor 9)
- TNF (tumor necrosis factor)
- TNFSF14 (TNF superfamily member 14)
- TRA-TGC7
- TRW-CCA7
- TSPAN14 (tetraspanin 14)
- TUSC2 (tumor suppressor 2, mitochondrial calcium regulator)
- TXNL1 (thioredoxin like 1)
- UBAC1 (UBA domain containing 1)
- UBE2D3 (ubiquitin conjugating enzyme E2 D3)
- UBE4A (ubiquitination factor E4A)
- VBP1 (VHL binding protein 1)
- VIPR1 (vasoactive intestinal peptide receptor 1)
- VRK1 (VRK serine/threonine kinase 1)
- WDR7 (WD repeat domain 7)
- WDTC1 (WD and tetratricopeptide repeats 1)
- WNT10B (Wnt family member 10B)
